Disease: Actinic cheilitis
Species: Homo sapiens
Database: DisGeNET, all sources
UMLS: C0267026
Class: Disease or Syndrome

Score below 0.1, mostly text-mined (64):
- TP53 (tumor protein p53)
- DSG2 (desmoglein 2)
- EGFR (epidermal growth factor receptor)
- CD274 (CD274 molecule)
- THBS1 (thrombospondin 1)
- WIF1 (Wnt inhibitory factor 1)
- ADRB2 (adrenoceptor beta 2)
- ACAN (aggrecan)
- ALDH1A1 (aldehyde dehydrogenase 1 family member A1)
- AREG (amphiregulin)
- CCND1 (cyclin D1)
- BCL2 (BCL2 apoptosis regulator)
- BRAF (B-Raf proto-oncogene, serine/threonine kinase)
- BSG (basigin (Ok blood group))
- CALR (calreticulin)
- CD44 (CD44 molecule (IN blood group))
- CR1 (complement C3b/C4b receptor 1 (Knops blood group))
- CTNNB1 (catenin beta 1)
- CYP1A1 (cytochrome P450 family 1 subfamily A member 1)
- CYP2E1 (cytochrome P450 family 2 subfamily E member 1)
- FLT1 (fms related receptor tyrosine kinase 1)
- MTOR (mechanistic target of rapamycin kinase)
- GRK5 (G protein-coupled receptor kinase 5)
- GPT (glutamic--pyruvic transaminase)
- NR3C1 (nuclear receptor subfamily 3 group C member 1)
- GSTM1 (glutathione S-transferase mu 1)
- GZMB (granzyme B)
- HDAC1 (histone deacetylase 1)
- HDAC2 (histone deacetylase 2)
- HLA-G (major histocompatibility complex, class I, G)
- HOXA10 (homeobox A10)
- HP (haptoglobin)
- IL1B (interleukin 1 beta)
- IL6 (interleukin 6)
- IL13 (interleukin 13)
- KDR (kinase insert domain receptor)
- LIG4 (DNA ligase 4)
- MDM2 (MDM2 proto-oncogene)
- MGMT (O-6-methylguanine-DNA methyltransferase)
- NDUFAB1 (NADH:ubiquinone oxidoreductase subunit AB1)
- NGFR (nerve growth factor receptor)
- NPPB (natriuretic peptide B)
- DDR2 (discoidin domain receptor tyrosine kinase 2)
- PKP2 (plakophilin 2)
- ROS1 (ROS proto-oncogene 1, receptor tyrosine kinase)
- SLC16A1 (solute carrier family 16 member 1)
- STAT1 (signal transducer and activator of transcription 1)
- CNTN2 (contactin 2)
- TLR4 (toll like receptor 4)
- TNF (tumor necrosis factor)
- TXN (thioredoxin)
- IFITM1 (interferon induced transmembrane protein 1)
- HAT1 (histone acetyltransferase 1)
- SOCS1 (suppressor of cytokine signaling 1)
- GPR55 (G protein-coupled receptor 55)
- NES (nestin)
- MCAT (malonyl-CoA-acyl carrier protein transacylase)
- FOXP3 (forkhead box P3)
- CPAT1 (cerebral palsy, ataxic 1)
- MCPH1 (microcephalin 1)
- NANOG (Nanog homeobox)
- NPNT (nephronectin)
- MIR210 (microRNA 210)
- OCM (oncomodulin)
